Organism: Danio rerio
Source: FishEnrichr library Phenotype GeneRIF Predicted zscore
Set type: genes predicted for the term from their co-expression with genes already linked to it

Genes (76):
- cyp3a65 (cytochrome P450, family 3, subfamily A, polypeptide 65)
- lrp2a (low density lipoprotein receptor-related protein 2a)
- vsx2 (visual system homeobox 2)
- notch3 (notch receptor 3)
- opn4.1 (opsin 4.1)
- col18a1a (collagen type XVIII alpha 1 chain a)
- elovl4b (ELOVL fatty acid elongase 4b)
- gatd3l (glutamine amidotransferase class 1 domain containing 3, like)
- sox5 (SRY-box transcription factor 5)
- tnni2a.4 (troponin I type 2a (skeletal, fast), tandem duplicate 4)
- inaa (internexin neuronal intermediate filament protein, alpha a)
- sox9a (SRY-box transcription factor 9a)
- cep290 (centrosomal protein 290)
- rbp3 (retinol binding protein 3)
- bhlhe22 (basic helix-loop-helix family, member e22)
- nr2f2 (nuclear receptor subfamily 2, group F, member 2)
- dyrk2 (dual specificity tyrosine phosphorylation regulated kinase 2)
- sptan1 (spectrin alpha, non-erythrocytic 1)
- diaph2 (diaphanous related formin 2)
- smyhc1 (slow myosin heavy chain 1)
- nrl (neural retina leucine zipper)
- col4a6 (collagen, type IV, alpha 6)
- lhx4 (LIM homeobox 4)
- guca1c (guanylate cyclase activator 1C)
- inab (internexin neuronal intermediate filament protein, alpha b)
- kita (KIT proto-oncogene, receptor tyrosine kinase a)
- mylpfa (myosin light chain, phosphorylatable, fast skeletal muscle a)
- myo18aa (myosin XVIIIAa)
- tbx2b (T-box transcription factor 2b)
- ncor1 (nuclear receptor corepressor 1)
- macf1a (microtubule actin crosslinking factor 1a)
- hs3st3l (heparan sulfate (glucosamine) 3-O-sulfotransferase 3-like)
- frem3 (Fras1 related extracellular matrix 3)
- cobl (cordon-bleu WH2 repeat protein)
- six3b (SIX homeobox 3b)
- fgfr2 (fibroblast growth factor receptor 2)
- ndrg1b (N-myc downstream regulated 1b)
- cd36 (CD36 molecule (CD36 blood group))
- itgb8 (integrin subunit beta 8)
- ncam1a (neural cell adhesion molecule 1a)
- opn1sw2 (opsin 1 (cone pigments), short-wave-sensitive 2)
- ptch2 (patched 2)
- tfap2a (transcription factor AP-2 alpha)
- vsx1 (visual system homeobox 1 homolog, chx10-like)
- prnpa (prion protein a (Kanno blood group))
- myhz2 (myosin, heavy polypeptide 2, fast muscle specific)
- col4a5 (collagen type IV alpha 5 chain)
- plxna2 (plexin A2)
- atp1a2a (ATPase Na+/K+ transporting subunit alpha 2a)
- pmelb (premelanosome protein b)
- myo1b (myosin IB)
- rho (rhodopsin)
- lgr4 (leucine rich repeat containing G protein-coupled receptor 4)
- ntn2 (netrin 2)
- thrb (thyroid hormone receptor beta)
- foxo4 (forkhead box O4)
- sox4a (SRY-box transcription factor 4a)
- nr2e1 (nuclear receptor subfamily 2, group E, member 1)
- smyd1a (SET and MYND domain containing 1a)
- fabp1b.1 (fatty acid binding protein 1b, tandem duplicate 1)
- robo2 (roundabout, axon guidance receptor, homolog 2 (Drosophila))
- itgav (integrin subunit alpha V)
- six7 (SIX homeobox 7)
- scinla (scinderin like a)
- kitlga (kit ligand a)
- otx2b (orthodenticle homeobox 2b)
- kidins220b (kinase D interacting substrate 220b)
- nr2e3 (nuclear receptor subfamily 2, group E, member 3)
- epas1b (endothelial PAS domain protein 1b)
- actn3a (actinin alpha 3a)
- cacna1aa (calcium voltage-gated channel subunit alpha1 Aa)
- opn1lw1 (opsin 1 (cone pigments), long-wave-sensitive, 1)
- unc119a1 (unc-119 lipid binding chaperone a1)
- grk3 (G protein-coupled receptor kinase 3)
- crb1 (crumbs cell polarity complex component 1)
- fezf2 (FEZ family zinc finger 2)

Gene list: optic nerve morphogenesis
